Gene list: peripheral ganglion
Species: Homo sapiens
Database: Harmonizome dataset TISSUES Text-mining Tissue Protein Expression Evidence Scores
Set type: tissue
Association: protein-tissue associations from automated text-mining of biomedical literature
Measurement: association by text-mining

Genes (436):
TRPV1, NGF, CALCA, TAC1, P2RX3, TRPA1, TRPM8, SCN10A, BDNF, NTF3, SEMA3A, GDNF, ATF3, GAL, NPS, ASIC3, SCN8A, SCN9A, P2RX2, KNG1, MAG, TRPV2, CNTF, BCS1L, NGFR,
SCN3A, KCNK18, GAP43, NPY, ASIC1, SCN11A, MRGPRX1, ARTN, TRPV4, CACNA1H, OPRM1, NTF4, NRP1, CNTN2, MRGPRD, TRPV3, FOS, SST, RTN4R, TACR1, NRTN, JUN, GALR2, ANK1, P2RX1,
KCNK4, DPYSL2, ATPSCKMT, CACNA1B, KCNK10, RUNX3, POU4F1, HCN1, GRIK1, MAP1B, TNF, KCNK9, NEFH, EIF2AK3, HCN4, KCNA2, NAV1, PVALB, KCNQ2, KCNA4, CNR1, CALB1, RUNX1, NEFM, NTM,
GALC, PDYN, TH, PLXNA1, TECR, NMNAT1, FN1, HCN2, NRG1, FSCN1, CDK5, CASP3, GALR1, NINJ1, GFAP, NFASC, IGF1, PIRT, KCNA1, ADRA2C, ROBO2, RTN4, AVIL, RET, MBP,
KCNC4, ADCY2, HCN3, NRCAM, MTERF4, STOML1, AKT1, OPRL1, SEMA6A, VIP, CHAT, PNOC, SPRR1A, LINGO1, TNFRSF19, SSH1, NDUFB11, EPHB1, CHRNA4, GABBR1, ASIC2, MAP2, IL6, CREB1, SCN4A,
ISL1, NCAM1, ACHE, CCR2, PMP22, GFRA3, PSPN, DRG2, SCN2A, NTN1, AMIGO3, PTGER4, BDKRB1, PLXNA4, SLC17A6, PSENEN, ANK3, PTPRF, RGS19, SLC17A8, EFNB1, DST, IL1B, GRP, MAPK3,
CDH2, TNFRSF1A, RGS3, ALLC, CALB2, FOXS1, DLL1, SRGAP2, TNFRSF1B, ACP3, IPCEF1, MAPK8, PENK, F2RL1, METRN, P2RX4, FGF2, PLXDC1, CCL2, CCK, SORBS3, GARS1, QRFP, FSTL5, NMNAT2,
SYP, ESR1, SEMA6D, DRGX, NTRK2, CAPNS1, PCDH9, PROK2, TET1, FKBP15, SOX10, GALNT9, PTGS2, RGS12, GFRA1, AKR1B1, PICK1, NINJ2, IVD, CALM3, CALM2, CALM1, STMN2, P2RY2, DNAH8,
JAG2, CCKBR, FGF13, KCNS1, KIF4A, RBFOX3, BRD1, LTB4R, NTRK1, HTRA1, KCNK7, QRFPR, KCTD13, CACNA1G, OMG, GPER1, NEDD4L, ACAN, PPP1R1C, KCTD10, GRIN2B, PTPRS, SRGAP3, PHF3, HTR3B,
ERBB3, DPYSL5, KTN1, CBS, ADCYAP1, MARCHF7, SRC, SYN1, CNTNAP1, BCL2L11, INA, FAAH, TPSG1, CUX2, CNTFR, VCAN, FXN, SCN7A, CRMP1, DOCK6, TNNC2, NRP2, SERPINI1, POU4F2, DNM2,
HTR5A, ENO2, TRPC3, EDA, NCAN, CRCP, LGALS1, PROKR1, SSH2, HTR3A, ANXA9, BAX, SNX9, NPTN, MSN, P2RY14, GRM5, PTPRZ1, HYCC1, GAD2, DEGS2, LIMK1, FARP2, SEMA3G, TACR2,
MYO5A, MOB4, SMPD2, MAP1A, CDH20, GRIA4, STRN4, CRIP2, SNN, SYT6, TRPC1, KCNK2, INS, CNTN6, OSM, PTGIR, GRPR, RDX, PRKG1, NPPC, CAV2, GRIK3, PTN, KCNJ5, SLC31A1,
MAPT, REG3A, SERPINF1, P2RX7, C7, SLC30A3, NAALADL1, PHF12, TNR, NTS, CDH12, SLC17A9, PTH2, TRPM3, HRH1, SLC30A7, STX1B, GRM7, KCNT1, NMNAT3, DPYSL3, SCARF1, SYT9, NEUROG1, OPRK1,
CACNA2D1, ZFTRAF1, CNP, UNC5C, TRPC4, NFATC4, LSAMP, KCNK12, SCN2B, PSAP, TNC, RAB11FIP1, SLC8B1, CRYGB, NEFL, RGS9BP, SEMA3C, KCNK13, ESR2, ATF2, STAP2, FXYD7, NUCKS1, AIF1, PJA1,
HEXB, CADM3, MRPL13, KCNJ12, GLS, SOD2, MPZ, NTRK3, ACAP1, ADRA2A, CAMK2G, KCNK6, MGAM, LETM1, ARRB2, SCGN, STAT3, SLC12A1, CDH9, MRGPRX2, NFAT5, CD44, DNTT, B3GNT1, LMTK2,
SNAP25, B3GAT1, CCL13, RAB6A, GUCY2C, SDF4, NCS1, FYN, NPR1, PLA2G1B, ANO1, GPR135, CX3CR1, DBH, CTSA, HTR1A, KCNA6, POMC, PCDH11Y, HIP1R, BDKRB2, GRIA1, CCT5, FLRT3, RLIM,
SEMA6B, ERBB4, GLS2, LMTK1, CAST, TGIF2, PCDH11X, MTERF1, MAPK1, HDAC10, CNR2, SDC3, DECR1, PROK1, NCALD, SYT1, KIF5B, REM2, SLC18A3, NFATC3, GRM2, MAPK9, AHSA1, JAK2, KCNJ4,
GRK6, RGS17, PTH2R, SLC17A7, KREMEN1, CLEC2B, CEND1, KIF2A, PXN, CXCL12, MAP4
